GO term: dynein complex
Species: Candida albicans SC5314
Database: Gene Ontology annotations
Description: Any of several large complexes that contain two or three dynein heavy chains and several light chains, and have microtubule motor activity.
Identifier: GO:0030286
Parent terms: is a microtubule associated complex; is a catalytic complex
Child terms with annotated genes: cytoplasmic dynein complex (2)
Aspect: cellular component
Evidence codes: IEA electronic annotation; ISS sequence or structural similarity

Genes annotated directly (2):
- CAALFM_C201440CA (dynein light chain): part of, IEA
- DYN1 (dynein heavy chain): part of, IEA; ISS PMID:15590831

Further genes annotated to more specific terms (1):
CAALFM_CR10530WA
